# TPD52

Organism: Homo sapiens
Source: miEAA, NPInter mature

microRNAs (114):
- hsa-miR-7-2-3p
- hsa-miR-146b-5p
- hsa-miR-34c-3p
- hsa-miR-656-3p
- hsa-miR-548m
- hsa-miR-23c
- hsa-miR-559
- hsa-miR-4644
- hsa-miR-4266
- hsa-miR-34a-3p
- hsa-miR-613
- hsa-miR-516b-3p
- hsa-miR-33b-3p
- hsa-miR-498-5p
- hsa-miR-107
- hsa-miR-101-3p
- hsa-miR-3163
- hsa-miR-376c-3p
- hsa-miR-495-3p
- hsa-miR-33a-3p
- hsa-miR-370-3p
- hsa-miR-622
- hsa-miR-224-3p
- hsa-miR-497-3p
- hsa-miR-570-3p
- hsa-miR-7153-5p
- hsa-miR-5688
- hsa-miR-3148
- hsa-miR-362-5p
- hsa-miR-15b-5p
- hsa-miR-371a-3p
- hsa-miR-4306
- hsa-miR-1323
- hsa-miR-34c-5p
- hsa-miR-381-3p
- hsa-miR-23b-3p
- hsa-miR-760
- hsa-miR-340-5p
- hsa-miR-1225-3p
- hsa-miR-582-3p
- hsa-miR-3126-3p
- hsa-miR-96-5p
- hsa-miR-377-3p
- hsa-miR-548o-3p
- hsa-miR-155-3p
- hsa-miR-670-5p
- hsa-miR-16-1-3p
- hsa-miR-323a-3p
- hsa-miR-576-3p
- hsa-miR-577
- hsa-miR-134-5p
- hsa-miR-449a
- hsa-miR-379-3p
- hsa-miR-455-3p
- hsa-miR-589-3p
- hsa-miR-708-3p
- hsa-miR-586
- hsa-miR-26a-2-3p
- hsa-miR-216a-3p
- hsa-miR-374b-3p
- hsa-miR-382-5p
- hsa-miR-1272
- hsa-miR-340-3p
- hsa-miR-505-3p
- hsa-miR-433-3p
- hsa-miR-219a-1-3p
- hsa-miR-6893-3p
- hsa-miR-194-3p
- hsa-miR-300
- hsa-miR-502-3p
- hsa-miR-1246
- hsa-miR-218-1-3p
- hsa-miR-3529-5p
- hsa-miR-329-3p
- hsa-miR-140-3p
- hsa-miR-553
- hsa-miR-190a-5p
- hsa-miR-185-3p
- hsa-miR-641
- hsa-miR-9-3p
- hsa-miR-543
- hsa-miR-583
- hsa-miR-3132
- hsa-miR-342-3p
- hsa-miR-449b-3p
- hsa-miR-424-5p
- hsa-miR-196b-3p
- hsa-miR-217-5p
- hsa-miR-6835-3p
- hsa-miR-4500
- hsa-miR-1250-5p
- hsa-miR-130a-3p
- hsa-miR-129-5p
- hsa-miR-218-2-3p
- hsa-miR-769-3p
- hsa-miR-23a-3p
- hsa-miR-636
- hsa-miR-624-3p
- hsa-miR-151a-3p
- hsa-miR-186-3p
- hsa-miR-4282
- hsa-miR-503-3p
- hsa-miR-27b-3p
- hsa-miR-146a-3p
- hsa-miR-103a-2-5p
- hsa-miR-3180-3p
- hsa-miR-320b
- hsa-miR-200b-5p
- hsa-miR-374a-3p
- hsa-miR-1279
- hsa-miR-195-3p
- hsa-miR-410-3p
- hsa-miR-26b-3p
- hsa-miR-1297
